Organism: Mus musculus
Source: MSigDB 2026.2.Mm, GO biological process

Members (8):
Fezf1, Esrrb, Cdk6, Ncoa3, Pdgfb, Nanog, Olfm2, Fezf2

Gene list: GOBP_DEDIFFERENTIATION
dedifferentiation
Exact source: GO:0043696
